Organism: Homo sapiens
Source: SignatureDB (Staudt laboratory)

Genes (22):
- ACSM2A
- LRMDA
- CDK14
- CLASP2
- DHRS3
- DOCK4
- DUSP8
- ELL2
- LINC-PINT
- IRS2
- LRRTM3
- OSBP
- PER1
- RAP1GAP2
- RORA
- RYBP
- S1PR1
- SH3D19
- SPTBN1
- SVIL
- USP12
- ZNF331

Gene list: GC T HELPER DOWN KIM
